Organism: Gallus gallus
Source: Gene Ontology annotations
Aspect: biological process
Evidence codes: IBA biological aspect of ancestor; IEA electronic annotation

Genes annotated directly (5):
- CD1G (CD1G molecule): involved in, IBA
- IL12B (interleukin 12B): involved in, IEA
- FADD (Fas associated via death domain): involved in, IEA
- CD1F (CD1F molecule): involved in, IBA
- IL12A (interleukin 12A): involved in, IEA

GO term: positive regulation of T cell mediated cytotoxicity
Any process that activates or increases the frequency, rate or extent of T cell mediated cytotoxicity.
Identifier: GO:0001916
Synonyms: positive regulation of T cell mediated apoptosis; positive regulation of T cell mediated cell death; positive regulation of T cell mediated cell killing; positive regulation of T lymphocyte mediated cytotoxicity; positive regulation of T-cell mediated apoptosis; positive regulation of T-cell mediated cell death
Parent terms: is a positive regulation of leukocyte mediated cytotoxicity; is a regulation of T cell mediated cytotoxicity; is a positive regulation of T cell mediated immunity
Regulates: positively regulates T cell mediated cytotoxicity
